late endosome membrane
Homo sapiens, Harmonizome dataset GO Cellular Component Annotations 2025

The lipid bilayer surrounding a late endosome. (Gene Ontology, GO_0031902)

Link: http://amigo.geneontology.org/amigo/term/GO:0031902
Set type: cellular component
Association: gene-cellular component associations from curated gene annotations
Measurement: association by literature curation

Genes (100):
ABCB6 ABHD6 ANXA2 ANXA6 ANXA8L1 ATP10B ATP13A2 ATP13A3 ATP13A4 ATP13A5 B2M BAIAP3 CD63 CD68 CDC50A CDIP1 CHMP1A CHMP1B CHMP2A CHMP2B CHMP4B CHMP4C CHMP5 CHMP6 CHMP7
CYB561A3 ENTREP1 FIG4 GOSR2 HLA-DMA HLA-DMB HLA-DOA HLA-DOB HLA-DPA1 HLA-DQA1 HLA-DQA2 HLA-DQB2 HLA-DRA HLA-DRB1 HLA-DRB3 HLA-DRB4 HLA-DRB5 IFITM2 KCNK6 LAMP1 LAMP2 LAMP3 LAMP5 LAMTOR1 LAMTOR2
LAMTOR3 LAMTOR4 LAMTOR5 LAPTM4A LAPTM4B LITAF LITAFD MARCHF1 MARCHF8 MREG MTMR4 NPC1 NSG2 PIKFYVE PIP4P1 PIP4P2 PLD3 PMEL PNKD RAB27A RAB27B RAB7A RAB7B RMC1 RNF103-CHMP3
RNF13 SCARB2 SLC11A1 SLC11A2 SLC29A3 SLC31A2 SLC39A14 SLC9A8 SLC9A9 SNF8 SPAAR STARD3 STARD3NL TMEM9 UBXN6 VAC14 VAMP7 VAMP8 VPS36 VPS39 VPS41 VTI1A VTI1B WDR81 WDR91
